N-(2-methoxybenzyl)cinnamamidine
Homo sapiens, Probes & Drugs

Targets (7):
- GRIN3B (glutamate ionotropic receptor NMDA type subunit 3B): cellular pActivity 8.18
- GRIN2B (glutamate ionotropic receptor NMDA type subunit 2B): cellular pActivity 4.58
- GRIN1 (glutamate ionotropic receptor NMDA type subunit 1): cellular pActivity 4.58
- GRIN3A (glutamate ionotropic receptor NMDA type subunit 3A): cellular pActivity 8.18
- GRIN2D (glutamate ionotropic receptor NMDA type subunit 2D): cellular pActivity 8.18
- GRIN2A (glutamate ionotropic receptor NMDA type subunit 2A): cellular pActivity 8.18
- GRIN2C (glutamate ionotropic receptor NMDA type subunit 2C): cellular pActivity 8.18
